Organism: Homo sapiens
Source: DisGeNET, curated associations
Class: Disease or Syndrome

Associated genes (8):
- MT-TL1 (mitochondrially encoded tRNA leucine 1 (UUA/G)): score 0.42; CTD; 1 papers
- NDUFS2 (NADH:ubiquinone oxidoreductase core subunit S2): score 0.30; CTD; 1 papers
- NDUFV2 (NADH:ubiquinone oxidoreductase core subunit V2): score 0.30; CTD; 1 papers
- SCO2 (synthesis of cytochrome C oxidase 2): score 0.30; CTD; 2 papers
- DNM1L (dynamin 1L): score 0.30; CTD; 1 papers
- TMEM70 (transmembrane protein 70): score 0.30; CTD; 1 papers
- FOXRED1 (FAD dependent oxidoreductase domain containing 1): score 0.30; CTD; 1 papers
- MTRFR (mitochondrial translation release factor in rescue): score 0.30; CTD; 1 papers

Disease: Mitochondrial Encephalomyopathies
UMLS: C0162666
